# HP_ABNORMAL_ATRIAL_ARRANGEMENT

Organism: Homo sapiens
Source: MSigDB 2026.2.Hs, Human Phenotype Ontology

Abnormal atrial arrangement. Abnormality of the spatial relationship of the atria to other components of the heart. [HPO_CONTRIBUTOR:DDD_dbrown]

Members (60):
- BRWD1 (bromodomain and WD repeat domain containing 1)
- CCDC39 (coiled-coil domain 39 molecular ruler complex subunit)
- CCDC40 (coiled-coil domain 40 molecular ruler complex subunit)
- CCNO (cyclin O)
- CFAP221 (cilia and flagella associated protein 221)
- CFAP298 (cilia and flagella associated protein 298)
- CFAP300 (cilia and flagella associated protein 300)
- CFAP74 (cilia and flagella associated protein 74)
- CFC1 (cryptic, EGF-CFC family member 1)
- CIROZ (ciliated left-right organizer protein containing ZP-N domains)
- CLXN (calaxin)
- DAND5 (DAN domain BMP antagonist family member 5)
- DAW1 (dynein assembly factor with WD repeats 1)
- DNAAF1 (dynein axonemal assembly factor 1)
- DNAAF11 (dynein axonemal assembly factor 11)
- DNAAF19 (dynein axonemal assembly factor 19)
- DNAAF2 (dynein axonemal assembly factor 2)
- DNAAF3 (dynein axonemal assembly factor 3)
- DNAAF4 (dynein axonemal assembly factor 4)
- DNAAF5 (dynein axonemal assembly factor 5)
- DNAAF6 (dynein axonemal assembly factor 6)
- DNAH1 (dynein axonemal heavy chain 1)
- DNAH11 (dynein axonemal heavy chain 11)
- DNAH5 (dynein axonemal heavy chain 5)
- DNAH7 (dynein axonemal heavy chain 7)
- DNAH9 (dynein axonemal heavy chain 9)
- DNAI1 (dynein axonemal intermediate chain 1)
- DNAI2 (dynein axonemal intermediate chain 2)
- DNAJB13 (DnaJ heat shock protein family (Hsp40) member B13)
- DNAL1 (dynein axonemal light chain 1)
- DRC1 (dynein regulatory complex subunit 1)
- DRC2 (dynein regulatory complex subunit 2)
- DRC4 (dynein regulatory complex subunit 4)
- FOXJ1 (forkhead box J1)
- GAS2L2 (growth arrest specific 2 like 2)
- GDF1 (growth differentiation factor 1)
- HYDIN (HYDIN axonemal central pair apparatus protein)
- LRRC56 (leucine rich repeat containing 56)
- MCIDAS (multiciliate differentiation and DNA synthesis associated cell cycle protein)
- NEK10 (NIMA related kinase 10)
- NME5 (NME/NM23 family member 5)
- NME8 (NME/NM23 family member 8)
- NODAL (nodal growth differentiation factor)
- ODAD1 (outer dynein arm docking complex subunit 1)
- ODAD2 (outer dynein arm docking complex subunit 2)
- ODAD3 (outer dynein arm docking complex subunit 3)
- ODAD4 (outer dynein arm docking complex subunit 4)
- OFD1 (OFD1 centriole and centriolar satellite protein)
- PKD1L1 (polycystin 1 like 1, transient receptor potential channel interacting)
- RPGR (retinitis pigmentosa GTPase regulator)
- RSPH1 (radial spoke head component 1)
- RSPH3 (radial spoke head 3)
- RSPH4A (radial spoke head component 4A)
- RSPH9 (radial spoke head component 9)
- SPAG1 (sperm associated antigen 1)
- SPEF2 (sperm flagellar and cilia associated 2)
- STK36 (serine/threonine kinase 36)
- TTC12 (tetratricopeptide repeat domain 12)
- ZIC3 (Zic family zinc finger 3)
- ZMYND10 (zinc finger MYND-type containing 10)

Exact source: HP:0011535
